# modification by virus of host mRNA processing

Organism: Homo sapiens
Source: miEAA, miRPathDB GO Biological process mature

microRNAs (1):
hsa-miR-615-3p
